Organism: Saccharomyces cerevisiae S288C
Source: Gene Ontology annotations
Aspect: biological process
Evidence codes: IDA direct assay

Genes annotated directly (1):
- NEW1 (New1p): involved in, IDA PMID:41607283

GO term: negative regluation of nuclear-transribed mRNA catabolic process, no-go decay
Any process that stops, prevents or reduces the frequency, rate or extent of nuclear-transcribed mRNA catabolic process, no-go decay.
Identifier: GO:0170075
Synonyms: negative regulation of no-go decay; negative regulation of no-go mRNA decay; negative regulation of nuclear-transcribed mRNA breakdown, no-go decay; negative regulation of nuclear-transcribed mRNA catabolism, no-go decay; negative regulation of nuclear-transcribed mRNA degradation, no-go decay
Parent terms: is a negative regulation of mRNA catabolic process
Regulates: negatively regulates nuclear-transcribed mRNA catabolic process, no-go decay
